GO term: carnitine O-octanoyltransferase activity
Species: Bos taurus
Database: Gene Ontology annotations
Description: Catalysis of the reaction: (R)-carnitine + octanoyl-CoA = CoA + O-octanoyl-(R)-carnitine.
Identifier: GO:0008458
Parent terms: is a carnitine O-acyltransferase activity
Aspect: molecular function
Evidence codes: IBA biological aspect of ancestor; IEA electronic annotation; ISS sequence or structural similarity

Genes annotated directly (3):
- CROT (carnitine O-octanoyltransferase): enables, IEA; ISS; IBA; ISS PMID:10486279
- CRAT (carnitine O-acetyltransferase): enables, IEA
- CPT2 (carnitine palmitoyltransferase 2): enables, ISS; IEA
